Organism: Homo sapiens
Source: Harmonizome dataset Rummagene Transcription Factor Associations 2026
Set type: transcription factor
Association: gene-transcription factor associations from automated text-mining of biomedical literature
Measurement: association by text-mining

Genes (84):
- ABCG2 (ATP binding cassette subfamily G member 2 (JR blood group))
- ACSL4 (acyl-CoA synthetase long chain family member 4)
- ADAP2 (ArfGAP with dual PH domains 2)
- APOE (apolipoprotein E)
- ARHGEF25 (Rho guanine nucleotide exchange factor 25)
- ASTN2 (astrotactin 2)
- BACE1 (beta-secretase 1)
- BZW2 (basic leucine zipper and W2 domains 2)
- CABYR (calcium binding tyrosine phosphorylation regulated)
- CASS4 (Cas scaffold protein family member 4)
- CFAP44 (cilia and flagella associated protein 44)
- CNTFR (ciliary neurotrophic factor receptor)
- CRLF1 (cytokine receptor like factor 1)
- DMTN (dematin actin binding protein)
- DOCK5 (dedicator of cytokinesis 5)
- DRAXIN (dorsal inhibitory axon guidance protein)
- F2R (coagulation factor II thrombin receptor)
- FAM171A1 (family with sequence similarity 171 member A1)
- FAT1 (FAT atypical cadherin 1)
- FBXO17 (F-box protein 17)
- FOLR1 (folate receptor alpha)
- FSTL4 (follistatin like 4)
- GPC3 (glypican 3)
- HLF (HLF transcription factor, PAR bZIP family member)
- HOGA1 (4-hydroxy-2-oxoglutarate aldolase 1)
- IGFBP5 (insulin like growth factor binding protein 5)
- IGFBP6 (insulin like growth factor binding protein 6)
- IKZF3 (IKAROS family zinc finger 3)
- JCAD (junctional cadherin 5 associated)
- KCNH2 (potassium voltage-gated channel subfamily H member 2)
- LAT2 (linker for activation of T cells family member 2)
- LGALS3 (galectin 3)
- MAP1B (microtubule associated protein 1B)
- MAPK4 (mitogen-activated protein kinase 4)
- MBNL3 (muscleblind like splicing regulator 3)
- ME3 (malic enzyme 3)
- MFGE8 (milk fat globule EGF and factor V/VIII domain containing)
- MMRN2 (multimerin 2)
- MPP2 (MAGUK p55 scaffold protein 2)
- MRC2 (mannose receptor C-type 2)
- MUC1 (mucin 1, cell surface associated)
- MUC16 (mucin 16, cell surface associated)
- NEURL1B (neuralized E3 ubiquitin protein ligase 1B)
- NFIA (nuclear factor I A)
- NOS3 (nitric oxide synthase 3)
- NR4A3 (nuclear receptor subfamily 4 group A member 3)
- NRP2 (neuropilin 2)
- NXN (nucleoredoxin)
- ONECUT1 (one cut homeobox 1)
- PDE8A (phosphodiesterase 8A)
- PKP1 (plakophilin 1)
- PPP1R3E (protein phosphatase 1 regulatory subunit 3E)
- PTGER2 (prostaglandin E receptor 2)
- PYCARD (PYD and CARD domain containing)
- RASGRP2 (RAS guanyl releasing protein 2)
- REEP2 (receptor accessory protein 2)
- RFTN1 (raftlin, lipid raft linker 1)
- RHCG (Rh family C glycoprotein)
- RIN3 (Ras and Rab interactor 3)
- RIPPLY3 (ripply transcriptional repressor 3)
- RND2 (Rho family GTPase 2)
- ROBO3 (roundabout guidance receptor 3)
- RYR1 (ryanodine receptor 1)
- SAMD12 (sterile alpha motif domain containing 12)
- SEMA5A (semaphorin 5A)
- SEPTIN6 (septin 6)
- SEPTIN8 (septin 8)
- SERPINE2 (serpin family E member 2)
- SERPING1 (serpin family G member 1)
- SLC5A6 (solute carrier family 5 member 6)
- SLC6A8 (solute carrier family 6 member 8)
- SLC9A2 (solute carrier family 9 member A2)
- SNCAIP (synuclein alpha interacting protein)
- SOCS1 (suppressor of cytokine signaling 1)
- SYCE2 (synaptonemal complex central element protein 2)
- THEMIS2 (thymocyte selection associated family member 2)
- TMEM165 (transmembrane protein 165)
- TNXB (tenascin XB)
- TTYH3 (tweety family member 3)
- TUBB4A (tubulin beta 4A class IVa)
- UPK3A (uroplakin 3A)
- VAT1 (vesicle amine transport 1)
- VDR (vitamin D receptor)
- ZNF423 (zinc finger protein 423)

Set: PMC11244912-media-3.xlsx-Sheet2-ESR1_mutation_de_novo_ESR1
Study: PMC11244912
